GO term: release from viral latency
Species: Mus musculus
Database: Gene Ontology annotations
Description: The process by which a virus begins to replicate following a latency replication decision (switch).
Identifier: GO:0019046
Parent terms: is a viral process; part of latent virus replication
Aspect: biological process
Evidence codes: IDA direct assay; IEA electronic annotation; ISO sequence orthology

Genes annotated directly (4):
- Ark2n (arkadia (RNF111) N-terminal like PKA signaling regulator 2N): acts upstream of or within, ISO
- Csnk2b (casein kinase 2, beta polypeptide): acts upstream of or within, ISO
- Hcfc1 (host cell factor C1): involved in, IDA PMID:9990006
- Jun (Jun proto-oncogene, AP-1 transcription factor subunit): acts upstream of or within, ISO | involved in, IEA; ISO
